ADAMTS6 (Homo sapiens): relations recorded in MSigDB transcription factor motif sets

ADAMTS6 has its expression controlled by CDC5L; MECOM; PBX1; STAT5B.